microRNA set: Hdac6
Species: Mus musculus
Database: miEAA, miRTarBase mature

microRNAs (3):
mmu-miR-324-3p, mmu-miR-362-5p, mmu-miR-758-3p
